Organism: Homo sapiens
Source: Harmonizome dataset DepMap CRISPR Gene Dependency
Set type: cell line
Association: gene-cell line associations by sensitivity of cell line to gene knockdown
Measurement: relative cell proliferation

Genes (280):
ANKS3, SAMD9, NEURL1B, SLC16A10, SH3BGRL3, STAT4, JAG1, FOXC2, LGALS1, GDF6, VAC14, CA4, LOXL2, PFKFB3, ZNF425, HOXA3, FIG4, PTRHD1, OXT, SLC6A16, OAT, TMEM184B, RAB11FIP4, SOWAHA, TRIM17,
CCDC15, MLLT3, TBX4, PCDHGB7, CNDP2, MPPED1, EIF2AK4, UBE2D4, CDH2, TEAD2, CTNNA1, PLA2G6, WDR72, CAV2, PGAP4, ANKS6, DLK1, ABTB1, SIRT3, PRMT7, ARSK, OCIAD2, SHD, LEFTY1, STK35,
REG3A, AVP, LRRC57, LYPD6, EXOC3L2, MAP7, ZMAT4, KRT35, OBSL1, ADAM7, GLUL, KRTAP10-10, ACOT12, CYB5R1, MORC4, FAM193A, HLA-F, C5AR2, ZNFX1, IER3, ADGRE2, PNRC1, TRUB1, GPR153, PSG1,
FXYD2, GLB1L, RTL8C, GABBR2, RSBN1L, RAB5B, HSPA1L, ENTPD4, ENTPD8, CCDC85A, STC1, IFNA14, SLURP1, OR5L2, PIGB, ONECUT2, IFITM5, TKFC, AJM1, C15orf61, AMBRA1, LNPEP, TMX4, ZNF263, ALPG,
TMEM268, MRPL52, VAX2, RAET1G, CTDSPL2, UBE2A, PAK2, OR6B3, CDCA7L, SLC6A1, GLIS3, AHR, MAP3K20, ATP2A3, NEK7, WBP1L, KRT76, UST, HNF1B, ZMIZ1, OR5AK2, PPY, AARSD1, MACIR, MARCHF2,
KPNA6, IGF2, ZNF233, SSX7, UAP1, PCDH20, SPSB1, MYOZ3, PCSK7, ADRA2B, PGAM2, TMEM120B, OR4D1, TMEM65, ASH1L, PNLIPRP1, ZNF283, CYTH2, MPV17L2, DLEC1, PNMA2, PTPRU, FZD3, OR2V1, FLVCR2,
DPYSL5, PGAP3, UAP1L1, SZRD1, ZMIZ2, PPARD, DGKI, PMEL, SIX1, SUSD3, AKR1B1, TOGARAM2, ST8SIA1, DSPP, TDP2, RASA4, STMN4, ALDH9A1, UTS2R, MCRIP1, STEAP2, CTRB2, ERBB3, SGSH, ADRA1D,
SHROOM1, MRPL1, MPZ, B4GALNT2, ZHX2, SAMD9L, CALHM3, CTRC, UCP1, CTNNB1, DOK6, B3GALNT1, CEL, LILRA4, CYP3A5, HP1BP3, SELENBP1, LRRC37B, KLHL7, RGR, SGO2, H3-4, ASNS, CDC25B, TMEM196,
BCL9L, EEF1A2, FKBP8, NDUFA9, CCL7, TEX26, PCDHA4, TNFRSF10A, PDE12, KDM4A, LOXL1, ILRUN, THEMIS2, AMY2A, KRT75, GJA1, TM2D3, PLK3, KRT6A, ZNF428, SETD5, ELMO2, NPPC, MPP3, CYP2E1,
CNEP1R1, TEX15, MC2R, SP110, BCAN, ADAP1, KEAP1, RAB40AL, WFDC9, RNF222, C5AR1, SETD2, APTX, GSC, CYFIP1, JTB, FAM184A, OR10H2, CEACAM3, WNT8B, MEST, AIF1, MYO1B, IRF2BP2, GBP6,
TNFSF15, KIF2C, TCF7L1, HLA-DOB, NGFR, SERINC3, NOMO1, ANKRD34B, MARK2, AGAP9, TUBG2, FBXL8, TUBB4A, KBTBD2, SERPINE2, CYLD, NARS2, YIF1B, SLC35F3, EFNB3, TMEM143, TRPC3, N4BP1, ST6GALNAC1, RAB42,
KLHL2, PLPPR5, NQO1, GOLGA8N, OR1Q1

Gene set: JHH4
cell line derived from liver (Cancer Cell Line Encyclopedia)
Link: https://depmap.org/portal/cell_line/ACH-000476
